Organism: Homo sapiens
Source: miEAA, GO Annotations indirect mature

microRNAs (58):
hsa-miR-6765-5p, hsa-miR-1304-5p, hsa-miR-485-5p, hsa-miR-7154-3p, hsa-miR-4430, hsa-miR-4653-5p, hsa-miR-6884-5p, hsa-miR-6892-3p, hsa-miR-450b-5p, hsa-miR-6894-5p, hsa-miR-3188, hsa-miR-3652, hsa-miR-17-3p, hsa-miR-6764-5p, hsa-miR-548aw, hsa-miR-6515-3p, hsa-miR-124-3p, hsa-miR-4682, hsa-miR-3135b, hsa-miR-1915-3p, hsa-miR-561-5p, hsa-miR-26b-5p, hsa-miR-2467-5p, hsa-miR-518a-5p, hsa-miR-6877-3p,
hsa-miR-676-5p, hsa-miR-527, hsa-miR-6754-3p, hsa-miR-6499-3p, hsa-miR-3975, hsa-miR-496, hsa-miR-3121-5p, hsa-miR-766-5p, hsa-miR-4778-3p, hsa-miR-3620-3p, hsa-miR-1233-3p, hsa-miR-6819-3p, hsa-miR-412-3p, hsa-miR-3922-5p, hsa-miR-642a-5p, hsa-miR-6865-3p, hsa-miR-765, hsa-miR-193b-5p, hsa-miR-194-5p, hsa-miR-2682-3p, hsa-miR-6802-3p, hsa-miR-6749-3p, hsa-miR-4448, hsa-miR-4469, hsa-miR-1251-3p,
hsa-miR-877-3p, hsa-miR-3921, hsa-miR-1225-3p, hsa-miR-6781-3p, hsa-miR-4753-5p, hsa-miR-6837-3p, hsa-miR-2276-5p, hsa-miR-6807-5p

microRNA set: myeloid dendritic cell activation involved in immune response (GO:0002277)
